PMC10330983-ab-22-0432-Supplementary-Table-9.pdf-113-MAP4K5 MAP4K5
Homo sapiens, Enrichr library Rummagene kinases

Study: PMC10330983
Set type: gene sets mined from supplementary tables of open-access papers
Resource: https://rummagene.com/

Genes (12):
MAP4K5, MAPK1, MBD1, MBNL3, MBOAT1, MCAT, MDGA2, MDM4, ME1, MED17, MED27, MED9
